Gene-disease associations from all sources, text mining included, DisGeNET
Organism: Homo sapiens

Syncope, Cardiogenic: DMPK
Syncope, Effort: RYR2
Syncope, Tussive: TUBB3
Syndactyly Cenani Lenz type: LRP4, APC
Syndactyly of toes with fusion of bones: AKTIP
Syndactyly type 1: HOXD13
Syndactyly, Mesoaxial Synostotic, with Phalangeal Reduction: BHLHA9
Syndactyly, Type I: IHH, HOXD13
Syndactyly, Type IV: LMBR1, SHH, ZRS
Syndactyly, type v: HOXD13
Syndrome of infant of diabetic mother: INS
Syndromic microphthalmia type 5: OTX2
Syndromic multisystem autoimmune disease due to ITCH deficiency: ITCH
Syndromic recessive X-linked ichthyosis: STS
Synesthesia: DNASE1L3, MECP2
Synostosis involving the 1st metacarpal: NONO
Synostosis of carpals/tarsals: MAP3K7
Synostosis, Carpal, with Dysplastic Elbow Joints and Brachydactyly: PITX1, MACROH2A1
Synotus: OTX2, PRRX1
Synovial sarcoma metastatic: CCND1, SS18, SYT1, ADAM17, TLE1
Synovial sarcoma non-metastatic: SS18, SSX1, SYT1, SSX2, SSX2B
Synovial sarcoma, epithelioid cell: SSX1, SS18, SYT1
Synovial sarcoma, spindle cell: SSX1, BCL2, SS18, SYT1
Synovioma, benign: CSF1, CSF1R
Synovitis and tenosynovitis: CCL8
Synovitis of knee: TNF, RETN
Synpolydactyly 2: FBLN1
Synpolydactyly 3: FBLN1, HOXD13, SPD3
Synthetic defect of bile acids: CYP27A1
Syphilis, Latent: CXCL8, IL10, CXCL10
Syphilis, tertiary: PTER
Syphilitic chancre: POLA1
Syphilitic gumma: SMUG1
Syringobulbia: CD6
Syringocystadenoma: BRAF, HRAS
Syringofibroadenoma: GJB6
Syringoma: SOX10, KIT, ANO1
Systemic Vasculitis: HMGB1
Systemic aspergillosis: MBL2, NCF2, MBL3P
Systemic cryptococcosis: ERN1, YAP1
